# Kinome_3566

Organism: Homo sapiens
Source: DSigDB
Evidence: kinase inhibitor profiling, Roche panel

Targets (8):
- FRK (fyn related Src family tyrosine kinase): Ki 12.5893 nM
- JAK2 (Janus kinase 2): Ki 3.98107 nM
- NTRK1 (neurotrophic receptor tyrosine kinase 1): Ki 7.94328 nM
- NTRK3 (neurotrophic receptor tyrosine kinase 3): Ki 3.16228 nM
- PLK4 (polo like kinase 4): Ki 12.5893 nM
- RET (ret proto-oncogene): Ki 3.16228 nM
- ROS1 (ROS proto-oncogene 1, receptor tyrosine kinase): Ki 5.01187 nM
- SRC (SRC proto-oncogene, non-receptor tyrosine kinase): Ki 7.94328 nM
